Organism: Homo sapiens
Source: TFLink, small-scale evidence

Targets (1):
- DSG4 (desmoglein 4): inferred by curator [TRRUST]; PMID 29087512, 19683850

Transcription factor: FOXN1 (forkhead box N1)
